Organism: Drosophila melanogaster
Source: Alliance of Genome Resources disease annotations
Evidence codes: IEA electronic annotation

Associated genes (2):
- htl (heartless): implicated via orthology, IEA based on FGFR3 (Hsa)
- btl (breathless): implicated via orthology, IEA based on FGFR3 (Hsa)

Disease: SADDAN
A syndrome characterized by severe achondroplasia, developmental delay and acanthosis nigricans that has material basis in heterozygous mutation in the FGFR3 gene on chromosome 4p16.
Identifier: DOID:0111158
Synonyms: SADDAN dysplasia; SADDAN dysplasias; severe achondroplasia with developmental delay and acanthosis nigricans
Parent terms: is a autosomal dominant disease; is a syndrome; is a achondroplasia
